Organism: Homo sapiens
Source: Harmonizome dataset DISEASES Text-mining Gene-Disease Association Evidence Scores
Set type: disease
Association: gene-disease associations from automated text-mining of biomedical literature
Measurement: association by text-mining

Genes (21):
- CNR1 (cannabinoid receptor 1)
- ANKFN1 (ankyrin repeat and fibronectin type III domain containing 1)
- FAAH (fatty acid amide hydrolase)
- HCRTR2 (hypocretin receptor 2)
- GABRA2 (gamma-aminobutyric acid type A receptor subunit alpha2)
- CHRM5 (cholinergic receptor muscarinic 5)
- HCRTR1 (hypocretin receptor 1)
- ADGRL4 (adhesion G protein-coupled receptor L4)
- PATE1 (prostate and testis expressed 1)
- HCRT (hypocretin neuropeptide precursor)
- NRG1 (neuregulin 1)
- AIM2 (absent in melanoma 2)
- CHRNA5 (cholinergic receptor nicotinic alpha 5 subunit)
- MEGF6 (multiple EGF like domains 6)
- FOSB (FosB proto-oncogene, AP-1 transcription factor subunit)
- PENK (proenkephalin)
- COMT (catechol-O-methyltransferase)
- MPIG6B (megakaryocyte and platelet inhibitory receptor G6b)
- FGD1 (FYVE, RhoGEF and PH domain containing 1)
- DRD2 (dopamine receptor D2)
- ABCB1 (ATP binding cassette subfamily B member 1)

Gene set: cannabis dependence
A drug dependence that involves the continued use of cannabis despite problems related to use of the substance. (Human Disease Ontology, DOID_1849)
